Compound: NSC-81747
Species: Homo sapiens
Database: DGIdb

Targets (4):
- CYP2C19 (cytochrome P450 family 2 subfamily C member 19): DTC
- CYP1A2 (cytochrome P450 family 1 subfamily A member 2): DTC
- HSD17B10 (hydroxysteroid 17-beta dehydrogenase 10): DTC
- CYP2D6 (cytochrome P450 family 2 subfamily D member 6 (gene/pseudogene)): DTC
